GO term: regulation of actin filament length
Species: Xenopus tropicalis
Database: Gene Ontology annotations
Description: Any process that controls the length of actin filaments in a cell.
Identifier: GO:0030832
Parent terms: is a regulation of cellular component size; is a regulation of actin cytoskeleton organization
Child terms with annotated genes: regulation of actin polymerization or depolymerization (81)
Aspect: biological process
Evidence codes: IBA biological aspect of ancestor

Genes annotated directly: involved in, IBA (4):
XB5900382, LOC100485792, myo3a, myo3b

Further genes annotated to more specific terms (81):
abitram, add1, add2, add3, arhgap18, arhgap28, arhgap40, arpc5, arpc5l, asb2, avil, baiap2, baiap2l1, baiap2l2, brk1, capg, capza1, capza2, capzb, cdc42ep1, cdc42ep2, cdc42ep3, cdc42ep4, cdc42ep5, cotl1,
cracd, cttn, cyfip1, cyfip2, cyria, cyrib, dbn1, dbnl, evl, fchsd1, fchsd2, flii, gsn, hax1, hcls1, hip1, hip1r, kank1, kank2, kank3, kank4, lmod1, lmod2, lmod3, LOC100485322,
LOC100496020, LOC101734770, LOC733735, mtpn, naa80, nck1, nck2, pfn1, pfn2, plekhg2, plekhh2, scin, sptb, sptbn1, sptbn2, sptbn4, ssh1, ssh2, ssh3, svil, tmod1, tmod2, tmod3, tmod4, twf1,
twf2, vasp, vil1, vill, XB5822256, XB5901009
